Organism: Rattus norvegicus
Source: Rat Genome Database disease ontology annotations
Evidence codes: ISO sequence orthology

Genes annotated directly (98):
- Abca4 (ATP binding cassette subfamily A member 4): ISO from ClinVar PMID:10090887
- Acbd5 (acyl-CoA binding domain containing 5): ISO from ClinVar PMID:28492532
- Adgrv1 (adhesion G protein-coupled receptor V1): ISO from ClinVar PMID:25741868
- Ahi1 (Abelson helper integration site 1): ISO from ClinVar PMID:15322546
- Alms1 (ALMS1, centrosome and basal body associated protein): ISO from ClinVar PMID:11941370
- Ambn (ameloblastin): ISO from ClinVar PMID:25741868
- Bbs2 (Bardet-Biedl syndrome 2): ISO from ClinVar PMID:11285252
- Bbs5 (Bardet-Biedl syndrome 5): ISO from ClinVar PMID:18203199
- Bbs7 (Bardet-Biedl syndrome 7): ISO from ClinVar PMID:12567324
- Best1 (bestrophin 1): ISO from ClinVar PMID:25741868
- Cacna1f (calcium voltage-gated channel subunit alpha1 F): ISO from ClinVar PMID:11281458; ISO from ClinVar PMID:28492532
- Ccdc28b (coiled coil domain containing 28B): ISO from ClinVar PMID:25741868
- Cdh23 (cadherin-related 23): ISO from ClinVar PMID:11138009
- Cdhr1 (cadherin-related family member 1): ISO from ClinVar PMID:16199547; ISO from ClinVar PMID:23044944
- Cep19 (centrosomal protein 19): ISO from ClinVar PMID:29127258
- Cep290 (centrosomal protein 290): ISO from ClinVar PMID:16909394
- Cerkl (CERK like autophagy regulator): ISO from ClinVar PMID:14681825; ISO from ClinVar PMID:30718709
- Cfap410 (cilia and flagella associated protein 410): ISO from ClinVar PMID:25741868
- Chd2 (chromodomain helicase DNA binding protein 2): ISO from ClinVar PMID:25741868
- Chm (CHM Rab escort protein): ISO from ClinVar PMID:21905166
- Clcn4 (Cl-/H+ antiporter 4): ISO from ClinVar PMID:28492532
- Clrn1 (clarin 1): ISO from ClinVar PMID:11524702
- Cnga3 (cyclic nucleotide gated channel subunit alpha 3): ISO from ClinVar PMID:11536077
- Cngb1 (cyclic nucleotide gated channel subunit beta 1): ISO from ClinVar PMID:15557452
- Crb1 (crumbs cell polarity complex component 1): ISO from ClinVar PMID:10508521; ISO PMID:23767994
- Crebbp (CREB binding lysine acetyltransferase): ISO from ClinVar PMID:25741868
- Crx: ISO from ClinVar PMID:10874321
- Cwc27 (CWC27 spliceosome associated cyclophilin): ISO from ClinVar PMID:25741868
- Fdxr (ferredoxin reductase): ISO from ClinVar PMID:25741868
- Flvcr1 (FLVCR choline and heme transporter 1): ISO from ClinVar PMID:17576681
- Gnat2 (G protein subunit alpha transducin 2): ISO from ClinVar PMID:12077706
- Gnptg (N-acetylglucosamine-1-phosphate transferase subunit gamma): ISO from ClinVar PMID:15060128
- Gucy2e (guanylate cyclase 2E): ISO from ClinVar PMID:28492532
- Hecw2 (HECT, C2 and WW domain containing E3 ubiquitin protein ligase 2): ISO from ClinVar PMID:25741868
- Hk1 (hexokinase 1): ISO from ClinVar PMID:25190649
- Ift122 (intraflagellar transport 122): ISO from ClinVar PMID:25741868
- Ift57 (intraflagellar transport 57): ISO from ClinVar PMID:25741868
- Ift81 (intraflagellar transport 81): ISO from ClinVar PMID:25741868
- Ift88 (intraflagellar transport 88): ISO from ClinVar PMID:25741868
- Impg1 (interphotoreceptor matrix proteoglycan 1): ISO from ClinVar PMID:25741868
- Impg2 (interphotoreceptor matrix proteoglycan 2): ISO from ClinVar PMID:16199547
- Inpp5e (inositol polyphosphate-5-phosphatase E): ISO from ClinVar PMID:19668216; ISO from ClinVar PMID:23034536
- Iqcb1 (IQ motif containing B1): ISO from ClinVar PMID:15723066
- Kcnv2 (potassium voltage-gated channel modifier subfamily V member 2): ISO from ClinVar PMID:16909397
- Kiaa0586 (KIAA0586 homolog): ISO from ClinVar PMID:25741868
- Kif11 (kinesin family member 11): ISO from ClinVar PMID:25741868
- Klhl7 (kelch-like family member 7): ISO from ClinVar PMID:19520207
- Magel2 (MAGE family member L2): ISO from ClinVar PMID:25473036
- Mapkapk3 (MAPK activated protein kinase 3): ISO from ClinVar PMID:28492532
- Mc4r (melanocortin 4 receptor): ISO from ClinVar PMID:10903341
- Mertk (MER proto-oncogene, tyrosine kinase): ISO from ClinVar PMID:25741868
- Morc2 (MORC family CW-type zinc finger 2): ISO from ClinVar PMID:25741868
- mt-Nd1 (NADH dehydrogenase 1, mitochondrial): ISO from ClinVar PMID:10590437
- Mvk (mevalonate kinase): ISO from ClinVar PMID:10369261
- Myo7a (myosin VIIA): ISO from ClinVar PMID:10094549
- Nbas (NBAS subunit of NRZ tethering complex): ISO from ClinVar PMID:25741868
- Nmnat1 (nicotinamide nucleotide adenylyltransferase 1): ISO from ClinVar PMID:20301475; ISO from ClinVar PMID:25741868
- Nr2e3 (nuclear receptor subfamily 2, group E, member 3): ISO from ClinVar PMID:10655056
- Opa1 (OPA1, mitochondrial dynamin like GTPase): ISO from ClinVar PMID:25741868
- Otx2 (orthodenticle homeobox 2): ISO from ClinVar PMID:25741868
- Pank2 (pantothenate kinase 2): ISO from ClinVar PMID:11479594
- Pcare (photoreceptor cilium actin regulator): ISO from ClinVar PMID:20398886
- Pde6b (phosphodiesterase 6B): ISO from ClinVar PMID:18310263
- Pitpnm3 (PITPNM family member 3): ISO from ClinVar PMID:25741868; ISO from ClinVar PMID:28492532
- Pmm2 (phosphomannomutase 2): ISO from ClinVar PMID:10386614
- Pnpla6 (patatin like domain 6, lysophospholipase): ISO from ClinVar PMID:18313024
- Pogz (pogo transposable element derived with ZNF domain): ISO from ClinVar PMID:25533962
- Ppt1 (palmitoyl-protein thioesterase 1): ISO from ClinVar PMID:10679943
- Prom1 (prominin 1): ISO from ClinVar PMID:10205271; ISO from ClinVar PMID:17605048
- Prpf3 (pre-mRNA processing factor 3): ISO from ClinVar PMID:25741868
- Prpf31 (pre-mRNA processing factor 31): ISO from ClinVar PMID:16917484
- Prph2 (peripherin 2): ISO from ClinVar PMID:10193525; ISO from ClinVar PMID:11139241
- Rab28 (RAB28, member RAS oncogene family): ISO from ClinVar PMID:23746546
- Rbp3 (retinol binding protein 3): ISO from ClinVar PMID:23105016
- Rdh12 (retinol dehydrogenase 12): ISO from ClinVar PMID:15258582
- Rho (rhodopsin): ISO from ClinVar PMID:10967073
- Rlbp1 (retinaldehyde binding protein 1): ISO from ClinVar PMID:11301032
- Rp1 (RP1, axonemal microtubule associated): ISO from ClinVar PMID:11527933
- Rpe65 (retinoid isomerohydrolase RPE65): ISO from ClinVar PMID:11462243
- Rpgr (retinitis pigmentosa GTPase regulator): ISO from ClinVar PMID:11992260
- Rpgrip1 (RPGR interacting protein 1): ISO from ClinVar PMID:25741868
- Sag (S-antigen visual arrestin): ISO from ClinVar PMID:17576681
- Scaper (S-phase cyclin A-associated protein in the ER): ISO from ClinVar PMID:25741868
- Slc19a2 (solute carrier family 19 member 2): ISO from ClinVar PMID:19643445
- Slc35a2 (solute carrier family 35 member A2): ISO from ClinVar PMID:25741868
- Snrnp200 (small nuclear ribonucleoprotein U5 subunit 200): ISO from ClinVar PMID:25741868
- Tbck (TBC1 domain containing kinase): ISO from ClinVar PMID:25741868
- Tmem67 (transmembrane protein 67): ISO from ClinVar PMID:18414213
- Ttll5 (tubulin tyrosine ligase like 5): ISO from ClinVar PMID:25741868
- Tubb4b (tubulin, beta 4B class IVb): ISO from ClinVar PMID:25741868
- Tulp1 (TUB like protein 1): ISO from ClinVar PMID:15024725
- Unc119 (unc-119 lipid binding chaperone): ISO from ClinVar PMID:24033266; ISO from ClinVar PMID:28492532
- Ush1c (USH1 protein network component harmonin): ISO from ClinVar PMID:10973247
- Ush1g (USH1 protein network component sans): ISO from ClinVar PMID:24033266
- Ush2a (usherin): ISO from ClinVar PMID:10090909; ISO from ClinVar PMID:10729113
- Vps13b (vacuolar protein sorting 13 homolog B): ISO from ClinVar PMID:15141358
- Wdr19 (WD repeat domain 19): ISO from ClinVar PMID:23683095
- Wdr35 (WD repeat domain 35): ISO from ClinVar PMID:25741868

Genes annotated directly: ISO from ClinVar (8):
Bbip1 Adam9 Rp1l1 Rad21 Cacna2d4 Cux2 Dse Puf60

Further genes annotated to more specific terms (16):
- Tlcd3b (TLC domain containing 3B)
- Rrm2b (ribonucleotide reductase regulatory TP53 inducible subunit M2B)
- Cnnm4 (cyclin and CBS domain divalent metal cation transport mediator 4)
- Poc1b (POC1 centriolar protein B)
- Pbx3 (PBX homeobox 3)
- Dram2 (DNA damage regulated autophagy modulator 2)
- Crlf1 (cytokine receptor-like factor 1)
- Cfap418 (cilia and flagella associated protein 418)
- Rims1 (regulating synaptic membrane exocytosis 1)
- Sema4a (semaphorin 4A)
- Cep250 (centrosomal protein 250)
- Cep78 (centrosomal protein 78)
- Rims2 (regulating synaptic membrane exocytosis 2)
- Guca1a (guanylate cyclase activator 1A)
- Amh (anti-Mullerian hormone)
- Arl2 (ARF like GTPase 2)

Disease: cone-rod dystrophy
A retinal degeneration that characterized by progressive deterioration of the cone and rod photoreceptor cells.
Identifier: DOID:0050572
Synonyms: cone-rod degeneration; cone rod degenerations; cone-rod dystrophies; cone-rod retinal dystrophies; cone rod retinal dystrophy; CORD
Parent terms: is a monogenic disease; is a fundus dystrophy; is a Hereditary Eye Diseases
Child terms with annotated genes: cone-rod dystrophy 14 (2); cone-rod dystrophy 21 (1); cone-rod dystrophy 22 (1); cone-rod dystrophy 24 (1); cone-rod dystrophy 2 (3); X-linked cone-rod dystrophy 3 (1); X-linked cone-rod dystrophy 1 (2); cone-rod dystrophy 1 (1); cone-rod dystrophy 5 (1); cone-rod dystrophy 6 (3); cone-rod dystrophy 7 (1); cone-rod dystrophy 3 (3); Newfoundland cone-rod dystrophy (1); cone-rod dystrophy 13 (1); cone-rod dystrophy 10 (1); cone-rod dystrophy 12 (3); cone-rod dystrophy 9 (1); cone-rod dystrophy 15 (2); cone-rod dystrophy 16 (2); cone-rod dystrophy 18 (1); cone-rod dystrophy 19 (1); cone-rod dystrophy 20 (2); Jalili syndrome (1); Cone-Rod Dystrophy and Hearing Loss (2); CONE-ROD SYNAPTIC DISORDER SYNDROME, CONGENITAL NONPROGRESSIVE (1); Rod-Cone Dystrophy, Sensorineural Deafness, and Fanconi-Type Renal Dysfunction (1); Microcornea, Rod-Cone Dystrophy, Cataract, and Posterior Staphyloma 1 (1)
